# Vascular lesions

Organism: Homo sapiens
Source: Enrichr library DisGeNET
Set type: genes associated with a disease
Resource: https://www.disgenet.org

Genes (80):
AIM2, ALDH2, APOE, APP, BGN, BMPR2, CAD, CCL2, CCM2, CD34, CEBPD, COL18A1, CRB1, CRH, CXCL1, CYP1A1, CYP2D6, CYP2E1, EGR1, ELN, EPHX1, F10, FLT4, GP6, GSTM1,
GSTT1, HEY2, HIF1A, HLA-A, HLA-B, HMGB1, IDH1, IDH2, IFNA1, IFNA13, IGF2, IL10, IL1A, IL1B, IL6, IRF1, IRF3, IRF7, ITGAD, ITGB2, KRIT1, LGMN, LOXL2, LOXL3, MMP9,
MPO, MTOR, MYC, NAT2, NHERF1, NOTCH3, NQO1, NR3C1, OLR1, PAEP, PAH, PAK1, PDCD10, PLG, PPARG, PRDX1, PRRX1, PRTN3, RENBP, S100B, SMAD4, TCF21, TGFB1, TGFBI, TNF,
TOPBP1, TP53, TTR, VWF, WG
